BL2758 (MED17)
Homo sapiens, Harmonizome dataset NURSA Protein Complexes

Set type: protein complex
Association: protein-protein complex associations by identification of protein in complex recovered using IP-MS
Measurement: protein complex by immuno-precipitation followed by mass spectrometry

Genes (115):
MED8, DCD, HSPA1L, ADAMTS12, FNDC11, POLDIP3, DLD, PTBP1, SF3B1, GTF2I, MSH6, TCOF1, DNM3, UBA52, HSPA5, DDX52, KAT2A, C4B, ATP6V1B2, RAVER1, HSPA6, MED28, MED17, MAGEB1, CCT3,
EIF4G1, ATP6V1E1, ATP6V1A, PRPF40A, PLCB2, HRNR, TUBB, TUBA3E, DDB1, RPRD2, MYO9A, KIFC1, SMC3, HSPA2, KIF23, OIP5, MIS18BP1, ANKRD62, MED6, DDX17, HSPA1B, PCBP1, TUBB2A, HNRNPM, EIF4A2,
OGDH, HCFC1, LOC100133039, TBC1D4, DBT, ACTG2, DMD, WEE1, PDHX, TOP2A, ACTG1, ELOA, DLAT, HSP90AB1, MED18, PTPN21, SHMT1, AFG3L2, RUVBL2, RFC2, TUBB7P, MKI67, HSPA8, TUBB6, POLR1A,
RANGAP1, ZSWIM2, IQGAP1, NUMA1, RUVBL1, MED1, PCBP2, MED14, EIF4A3, MIS18A, LMNA, DLST, PCBP3, MED20, DDX5, B4GALT4, TUBB4B, DNM2, NLE1, DMAP1, RFC4, GATAD2B, DDX3Y, HNRNPF, MED27,
LRRC10, TUBA1C, MATR3, PRPF8, DKC1, TOP1, MED30, NOLC1, DSP, HNRNPK, POLR1G, TBL3, AHNAK, RACGAP1, SAMD1
